Cell type: Myeloid cell, Blood
Species: Homo sapiens
Database: CellMarker 2.0
Cell Ontology: CL:0000763
Papers: Distinct routes of lineage development reshape the human blood hierarchy across ontogeny. Science (New York, N.Y.) 2015 (PMID 26541609) | Gene-centric functional dissection of human genetic variation uncovers regulators of hematopoiesis. eLife 2019 (PMID 31070582) | Single-cell transcriptomics of blood reveals a natural killer cell subset depletion in tuberculosis. EBioMedicine 2020 (PMID 32114394) | Immune cell profiling of COVID-19 patients in the recovery stage by single-cell sequencing. Cell discovery 2020 (PMID 32377375) | Longitudinal profiling of respiratory and systemic immune responses reveals myeloid cell-driven lung inflammation in severe COVID-19. Immunity 2021 (PMID 33765436) | BABEL enables cross-modality translation between multiomic profiles at single-cell resolution. Proceedings of the National Academy of Sciences of the United States of America 2021 (PMID 33827925)
Tissue: Blood
Condition: normal

Marker genes (19):
- CD14 (CD14 molecule): experiment (PMID 32114394, 32377375, 33765436)
- CD163 (CD163 molecule): experiment (PMID 33765436)
- CD68 (CD68 molecule): experiment (PMID 33765436)
- MS4A6A (membrane spanning 4-domains A6A): experiment (PMID 32114394)
- LST1 (leukocyte specific transcript 1): experiment (PMID 32114394)
- ITGA2B (integrin subunit alpha 2b): reported as CD41; single-cell sequencing (PMID 26541609)
- CDKN1C (cyclin dependent kinase inhibitor 1C): experiment (PMID 32114394)
- S100A8 (S100 calcium binding protein A8): experiment (PMID 32114394)
- FCN1 (ficolin 1): experiment (PMID 32114394)
- SERPINA1 (serpin family A member 1): experiment (PMID 32114394)
- CD1C (CD1c molecule): experiment (PMID 32377375)
- ITGAM (integrin subunit alpha M): reported as CD11B; experiment (PMID 31070582)
- MNDA (myeloid cell nuclear differentiation antigen): experiment (PMID 32114394)
- GP1BA (glycoprotein Ib platelet subunit alpha): single-cell sequencing (PMID 26541609)
- CST4 (cystatin S): experiment (PMID 32114394)
- CD86 (CD86 molecule): experiment (PMID 33827925)
- FCGR3A (Fc gamma receptor IIIa): experiment (PMID 32114394, 32377375, 33765436)
- PF4 (platelet factor 4): experiment (PMID 32114394)
- CLEC4C (C-type lectin domain family 4 member C): experiment (PMID 32114394)
